Gene list: Shprintzen syndrome
Species: Homo sapiens
Database: Enrichr library DisGeNET
Set type: genes associated with a disease
Resource: https://www.disgenet.org

Genes (37):
ARSA, RREB1, GSC2, COMT, SEC24C, SCZD12, DGCR2, PRODH, MBD5, TBX1, TRAPPC10, APOL1, DGCR6, FGF8, CLTC, DGCR8, MAPK1, ARVCF, HIRA, DGCR6L, EIF3K, TBX5, CHRD, CHRNA7, CRKL,
PKP4, CLDN5, PRDM9, UFD1, PRICKLE1, SNAP29, JMJD1C, CIC, ESS2, GP1BB, EDNRA, DGCR
